Gene set: MP_CRANIOFACIAL_PHENOTYPE
Species: Mus musculus
Database: MSigDB 2026.2.Mm, Mammalian Phenotype Ontology
Description: the observable morphological and physiological characteristics of the face or head of a mammalian organism that are manifested through development and lifespan
Exact source: MP:0005382

Members (1423):
2510009E07Rik, 2700049A03Rik, 4930453N24Rik, 4933402N03Rik, 4933434E20Rik, Abca12, Abcc6, Abcg5, Abhd5, Abi3bp, Abl1, Acadsb, Acan, Acd, Ache, Acp4, Acta1, Actg1, Actn4, Acvr2a, Acvrl1, Adam10, Adam23, Adamts17, Adamts2,
Adamts3, Adamts6, Adamtsl2, Adcy9, Adgra2, Adgrf2, Aff3, Aff4, Agap1, Agpat2, Ahdc1, Ak7, Akap13, Akap6, Akap9, Akr1a1, Aktip, Aldh1a2, Aldh1a3, Alg10, Alg3, Alkbh1, Alpl, Alx1, Alx3,
Alx4, Ambn, Ambra1, Amelx, Amer1, Amt, Amtn, Anapc15, Ank, Ankmy2, Ankrd11, Ano5, Ano6, Anp32b, Antxr1, Anxa1, Ap2b1, Ap3b1, Apaf1, Apc, Apex2, Aph1a, Apmap, Appbp2, Aqp3,
Arb2a, Arhgap29, Arid3b, Arid5b, Arl2bp, Arl6, Arnt, Arpc1a, Arpc5, Arsb, Asap1, Ascl1, Ascl5, Asph, Asphd1, Asxl1, Atf4, Atf5, Atg4b, Atmin, Atp11a, Atp13a1, Atp1b1, Atp6v0a1, Atpaf2,
Atr, Atxn1l, Axin1, Axin2, B3glct, B3gnt2, B9d1, B9d2, Baiap2, Barx1, Baz1b, Bbox1, Bbs1, Bbs2, Bbs4, Bbs5, Bbx, Bcl11b, Bcl2, Bcl3, Bcorl1, Bdnf, Bex3, Bicd2, Bloc1s2,
Bloc1s3, Bltp2, Bmp1, Bmp3, Bmp4, Bmp5, Bmp7, Bmper, Bnc2, Bnip2, Bpnt2, Braf, Brat1, Brd2, Brd4, Cabp5, Cachd1, Cacna1c, Cacna1s, Calu, Camk4, Cand1, Capn6, Carm1, Carns1,
Cask, Casp3, Casp9, Cbfb, Cbl, Cbs, Cbx1, Cbx2, Cbx5, Cc2d2a, Ccbe1, Ccdc14, Ccdc154, Ccdc186, Ccdc39, Ccdc57, Ccdc90b, Cckar, Ccl2, Ccm2, Ccn2, Ccn3, Ccnd1, Ccnd2, Ccno,
Ccp110, Cdc42, Cdc73, Cdh11, Cdh23, Cdh3, Cdh5, Cdk10, Cdk13, Cdk17, Cdk20, Cdk2ap1, Cdk4, Cdk5rap2, Cdkn1a, Cdkn1b, Cdkn1c, Cdo1, Cdon, Cdx1, Cebpb, Cecr2, Celsr1, Cenpa, Cep135,
Cep290, Cep55, Cep97, Cert1, Cetn2, Cfap161, Cfap206, Cfap45, Cfap54, Cfap70, Cftr, Cgrrf1, Chaserr, Chd1, Chd7, Chl1, Chp1, Chrd, Chrnb1, Chst11, Chst14, Chsy1, Chtop, Chuk, Cilk1,
Cir1, Cisd2, Cited2, Ckap5, Clcn5, Clcn7, Clock, Clps, Cnbp, Cnga2, Cnnm2, Cnnm4, Cnpy2, Cobll1, Col10a1, Col11a1, Col11a2, Col18a1, Col1a1, Col27a1, Col2a1, Col4a2, Col7a1, Colec10, Colgalt1,
Coro1c, Cpap, Cplane1, Cplane2, Cpne7, Cpox, Cramp1, Creb3l2, Crebbp, Creld1, Crim1, Crk, Crkl, Csf1, Csf1r, Csgalnact1, Csk, Csnk1g3, Csnk2a1, Csrnp1, Ctdsp1, Ctnnb1, Ctnnbip1, Ctsa, Ctsk,
Ctsl, Cxxc5, Cyb561, Cyb5d1, Cycs, Cyp26b1, Cyp27b1, Cyp2e1, Cyp51, D930028M14Rik, Daam2, Dbn1, Dcaf5, Dcn, Dctn5, Ddc, Ddr1, Ddr2, Ddx10, Det1, Dhcr7, Dhrs3, Dhx35, Diaph1, Diaph3,
Dip2a, Disp1, Dkk1, Dlc1, Dlg1, Dlg5, Dll3, Dlx1, Dlx1as, Dlx2, Dlx5, Dlx6, Dmp1, Dmrt2, Dmrt3, Dnaaf11, Dnaaf4, Dnah11, Dnah5, Dnai1, Dnase1l2, Dnm2, Dnm3os, Dnmt3a, Dnmt3b,
Dock1, Dpcd, Dpf2, Dph1, Dpp9, Drc1, Dsc1, Dscam, Dsg3, Dsp, Dspp, Dst, Duoxa2, Dusp6, Dvl3, Dym, Dync2h1, Dync2i1, Dyrk2, Dzip1l, E2f3, E2f4, E2f5, E2f6, E330023G01Rik,
Ebf2, Ece1, Eda, Edar, Edaradd, Edil3, Edn1, Ednra, Ednrb, Efna5, Efnb1, Efnb2, Egfr, Egr2, Ehbp1, Ehbp1l1, Ehd1, Ehf, Ehmt1, Eif3c, Eif3k, Eif4h, Elovl4, Elp1, Eml1,
Emsy, Emx2, Enam, Eng, Enkur, Enpp1, Entpd2, Ep300, Eps8l2, Eps8l3, Erf, Ermp1, Errfi1, Esrp1, Esyt1, Etnppl, Etv5, Evc, Evc2, Exoc3l2, Eya1, Eya4, F7, Faf2, Fam107b,
Fam20a, Fam20c, Fam219a, Fam227b, Fam83h, Fam91a1, Fanca, Fancc, Fanci, Fancl, Fat1, Fat4, Fbln1, Fbln5, Fbn1, Fbn2, Fbxl19, Fbxo11, Fbxo42, Fbxw15, Fbxw16, Fbxw18, Fbxw20, Fbxw7, Fer,
Fes, Fezf1, Fezf2, Fgd1, Fgf10, Fgf13, Fgf16, Fgf18, Fgf20, Fgf6, Fgf8, Fgf9, Fgfr1, Fgfr1op2, Fgfr2, Fgfr3, Fgfrl1, Fhip1b, Ficd, Fig4, Fign, Fkbp10, Fkrp, Flg, Flna,
Flnb, Flvcr1, Fmc1, Focad, Folr1, Fos, Foxa2, Foxc1, Foxc2, Foxe1, Foxf2, Foxg1, Foxh1, Foxi1, Foxi3, Foxn3, Foxn4, Foxo1, Foxp2, Foxp3, Fras1, Frem1, Frem2, Frs2, Fst,
Ftl1, Fuz, Fyn, Fzd2, G3bp1, Gab1, Gabrb3, Gabrg1, Gad1, Gadl1, Galnt3, Gas1, Gas2l2, Gata3, Gatad2b, Gba1, Gbx2, Gcm2, Gcn1, Gdf11, Gdf6, Gfpt2, Gfy, Gja1, Gjb2,
Gjb3, Gjb6, Gkn1, Glce, Gldc, Glg1, Gli2, Gli3, Glmn, Gm5544, Gmds, Gmeb2, Gmnc, Gmpr, Gna11, Gnaq, Gnas, Gnb1, Gng5, Gng8, Gnl1, Gnptab, Golgb1, Golph3, Gorab,
Got2, Gpc3, Gpc4, Gpc6, Gpr161, Gramd1b, Grb2, Grem2, Grhl2, Grhl3, Gsc, Gsdma3, Gsk3a, Gsk3b, Gskip, Gsx1, Gsx2, Gt(ROSA)26Sor, Gtf2i, Gtf2ird1, Gusb, Gzmb, H13, H2-Oa, H2bc21,
Haao, Hacd1, Hacd2, Hand1, Hand2, Hapln1, Hat1, Hbs1l, Hcfc1, Hcfc2, Hdac4, Hdac7, Hdac8, Hectd1, Hes1, Hesx1, Hhat, Hhex, Hic1, Hif1a, Hipk2, Hira, Hmga2, Hmgb1, Hmgxb3,
Hmox1, Hmx1, Hnrnpa1, Hnrnph2, Hoxa1, Hoxa2, Hoxa3, Hoxa5, Hoxb1, Hoxb2, Hoxb8, Hoxc13, Hoxd1, Hoxd3, Hoxd4, Hps1, Hps4, Hps5, Hps6, Hr, Hras, Hs2st1, Hsd17b4, Hsd17b7, Hsp90aa1,
Hspg2, Htt, Hyal2, Hydin, Ibsp, Ide, Ids, Idua, Ifitm1, Ifitm5, Ifng, Ifnk, Ift122, Ift140, Ift172, Ift25, Ift27, Ift43, Ift56, Ift57, Ift80, Ift88, Igf1r, Igf2bp1, Igf2r,
Ighmbp2, Ihh, Il10, Il12b, Il1r1, Il4, Impa1, Ing5, Inhba, Inpp5e, Inppl1, Insig1, Insm1, Ipo9, Irf6, Irx1, Irx3, Isl1, Ism1, Isx, Isyna1, Itch, Itga11, Itga3, Itga4,
Itga6, Itgav, Itgb1, Itgb1bp1, Itgb4, Itgb6, Itgb8, Jag1, Jag2, Jak1, Jam3, Jarid2, Jhy, Jkamp, Jmjd4, Jmjd6, Jun, Kat14, Kat6a, Kat6b, Kat7, Kcnh2, Kcnj13, Kcnj2, Kcnn4,
Kcnq3, Kctd5, Kdelr2, Kdf1, Kdm3b, Kdm6a, Kdr, Kif14, Kif1b, Kif20b, Kif27, Kif3a, Kif6, Kif7, Kifbp, Kirrel3, Kit, Kitl, Kl, Klf2, Klf4, Klhdc2, Klhl17, Klhl25, Klk11,
Klk15, Klk4, Kmt2a, Kmt2d, Kptn, Kras, Kremen1, Krit1, Krt10, Krt13, Krt14, Krt16, Krt2, Krt36, Krt4, Krt5, Krt6a, Krt6b, Krtap9-5, Kynu, L1cam, L3mbtl3, Lama2, Lama3, Lama5,
Lamb3, Lamc2, Laptm4b, Large1, Larp1, Lasp1, Lats2, Lbr, Ldb1, Ldb3, Lef1, Lemd2, Lgals1, Lgi4, Lgr5, Lgr6, Lhx2, Lhx3, Lhx5, Lhx8, Limk2, Lipt2, Llgl1, Lmna, Lmnb1,
Lmo4, Lmx1a, Lmx1b, Loxl3, Lpar1, Lpar4, Lrba, Lrig1, Lrig3, Lrp1, Lrp2, Lrp4, Lrp5, Lrp6, Lrrc32, Lrrc56, Lrrc8a, Lrrk1, Ltbp1, Ltbp3, Luzp1, Lyn, Lyst, Lztfl1, Lztr1,
Maf, Mafb, Map2k1, Map3k11, Map3k7, Mapk7, Marchf6, Marcks, Marveld2, Mast4, Mbd5, Mbd6, Mboat7, Mbtd1, Mc1r, Mdga2, Mdh1, Mecom, Mecp2, Med12, Med13l, Med23, Med31, Mef2b, Mef2c,
Megf8, Meis3, Memo1, Men1, Meox2, Met, Mettl4, Mettl5, Mex3b, Mfsd12, Mgat2, Mgrn1, Mia3, Mib1, Micu1, Midn, Miga2, Mink1, Mir140, Mir92-1, Mitf, Mkks, Mks1, Mllt10, Mmachc,
Mmp14, Mmp16, Mmp2, Mmp20, Mmp21, Mn1, Mnt, Morc2a, Mplkip, Mrtfb, Msi1, Msx1, Msx2, Mta2, Mtf1, Mtf2, Mthfd1l, Mthfd2, Mtmr9, Mybphl, Mycn, Myh10, Myo10, Myo5a, Myzap,
Naa10, Nabp2, Naglu, Napa, Nbea, Ncoa3, Ncoa6, Ncor2, Ncstn, Ndst1, Nectin1, Nectin3, Nedd4, Nek1, Nell1, Neu1, Nf1, Nf2, Nfam1, Nfatc3, Nfe2, Nfe2l2, Nfia, Nfib, Nfic,
Nfix, Nfkbiz, Ngfr, Nipbl, Nisch, Nkd1, Nkx2-3, Nkx2-5, Nkx3-2, Nme5, Nme7, Nodal, Nog, Nono, Nos2, Nosip, Notch1, Notum, Npc1, Npepps, Nphp3, Nppc, Npr2, Npr3, Nprl3,
Npy1r, Npy2r, Nr6a1, Nrp1, Nrp2, Nsd2, Nsd3, Nsmce2, Nsun2, Nt5e, Ntn1, Nubp2, Nxn, Nxnl2, Oas1c, Oca2, Odad3, Odaph, Ogt, Opa1, Opa3, Or2b4, Os9, Osr2, Ostm1,
Otub1, Otud7a, Otulin, Otx1, Otx2, Ovol2, P3h2, Pabir2, Pak1ip1, Pappa2, Papss2, Parva, Pax1, Pax3, Pax6, Pax7, Pax8, Pax9, Pbx1, Pbx3, Pccb, Pcgf1, Pcgf2, Pcgf3, Pcm1,
Pcnp, Pcnt, Pcsk5, Pcsk6, Pdcd6ip, Pdgfc, Pdgfra, Pdgfrb, Pdhb, Pdpk1, Pds5a, Pds5b, Pdss2, Peak1, Peds1, Pes1, Pex11b, Pex2, Pfas, Pfdn1, Pfdn5, Pgap1, Pgap2, Pgm1, Phc1,
Phex, Phgdh, Phip, Pias1, Pibf1, Piga, Pign, Pigq, Pigv, Pitx1, Pitx2, Pkd1, Pkdcc, Pkhd1, Pkn2, Plag1, Plau, Plcb1, Plod3, Plxnd1, Pmm2, Pnisr, Pnn, Pnpla1, Pole4,
Polh, Polr1b, Pomgnt1, Pomk, Por, Porcn, Postn, Pou1f1, Pou2af2, Pou2f3, Pou3f3, Pou3f4, Ppfibp1, Ppia, Ppib, Ppox, Ppp2r1b, Ppt1, Prdm1, Prdm16, Prdm8, Prickle1, Prkar1a, Prkg2, Prkra,
Prrc2b, Prrx1, Prss47, Prtg, Psat1, Psen1, Psip1, Psmg1, Psph, Pstpip2, Ptbp2, Ptch1, Pth, Pth1r, Pthlh, Ptk7, Ptov1, Ptpn11, Ptpn14, Ptpn9, Pvr, Pygo2, Qrich1, Qsox1, Rab34,
Rab3gap2, Rad17, Rad23b, Rad9a, Raf1, Rai1, Ranbp1, Rara, Rarb, Rarg, Rasa1, Rasl11b, Rax, Rb1, Rbbp7, Rbm45, Rcn3, Rdh10, Recql4, Relt, Rere, Rev3l, Rexo1, Rfng, Rgl1,
Rgma, Rgs2, Rhobtb3, Rims4, Ripk4, Ripply3, Rit1, Rlbp1, Rnd3, Rnf168, Robo1, Rogdi, Ropn1l, Ror2, Rpgrip1l, Rpl27a, Rpl38, Rpl5, Rprd2, Rps19, Rps20, Rps6ka3, Rpsa, Rreb1, Rsph9,
Rspo2, Runx2, Runx3, Rxra, Ryk, Ryr1, S1pr2, Sall3, Sall4, Samd1, Samm50, Sass6, Satb2, Sc5d, Schip1, Sclt1, Scrib, Scube1, Scube3, Scyl1, Sdccag8, Sec23b, Sec24b, Setd2, Setd5,
Sf3b4, Sfmbt2, Sfn, Sfpq, Sfr1, Sgpl1, Sgsh, Sh3bp2, Sh3pxd2a, Sh3pxd2b, Sharpin, Shh, Shox2, Shroom3, Sik3, Sim2, Sirt1, Sirt6, Six1, Six2, Six3, Ska1, Ski, Skor2, Sla2,
Slc10a7, Slc13a4, Slc17a6, Slc20a2, Slc24a4, Slc24a5, Slc25a1, Slc25a21, Slc25a32, Slc26a2, Slc26a4, Slc27a4, Slc30a9, Slc32a1, Slc35a3, Slc35d1, Slc38a10, Slc38a4, Slc39a1, Slc39a13, Slc39a2, Slc39a4, Slc39a9, Slc4a2, Slc4a4,
Slc6a3, Slc6a5, Slc7a7, Slc8a1, Slco4c1, Slmap, Slx4, Smad1, Smad2, Smad5, Smad7, Smarca4, Smc3, Smg1, Smg9, Smo, Smoc1, Smoc2, Smpd3, Snai2, Snx10, Snx27, Snx3, Socs7, Sorl1,
Sos1, Sostdc1, Sox11, Sox14, Sox2, Sox3, Sox5, Sox9, Sp3, Sp6, Sp7, Sp8, Sparc, Specc1l, Spef2, Spi1, Sppl3, Spred1, Spry2, Spry4, Sptan1, Sptbn1, Spty2d1, Sra1, Src,
Ssbp3, Ssr2, Ssu2, St14, Stac3, Stag1, Stk10, Stk11, Stk36, Stra6, Strada, Stt3b, Suco, Sufu, Sumf1, Sumo1, Supv3l1, Sypl1, T, Tacc3, Tapt1, Tbc1d32, Tbx1, Tbx10, Tbx15,
Tbx18, Tbx2, Tbx20, Tbx22, Tbx3, Tceanc2, Tcf15, Tcf7l2, Tchp, Tcirg1, Tcof1, Tctn2, Tdg, Tead1, Tedc2, Ten1, Tent5a, Tent5c, Tet1, Tfap2a, Tfcp2l1, Tfpi, Tgds, Tgfa, Tgfb1,
Tgfb2, Tgfb3, Tgfbr3, Tgif1, Thap11, Thoc2, Thpo, Thra, Thrb, Tiparp, Tll1, Tm2d2, Tmco1, Tmem106b, Tmem107, Tmem131, Tmem132a, Tmem161b, Tmem209, Tmem216, Tmem273, Tmem53, Tmem67, Tmem70, Tmem94,
Tnf, Tnfrsf11a, Tnfrsf11b, Tnfsf11, Tnn, Tnrc18, Togaram1, Tom1l2, Top2b, Tpo, Tpp1, Tppp3, Trabd2b, Traf3ip2, Traf6, Traf7, Trappc10, Trex1, Trim37, Trim71, Trip11, Trip6, Trp53, Trp53bp2, Trp63,
Trp73, Trpc2, Trpm6, Trps1, Trpv4, Tshz1, Ttc21b, Ttc28, Ttc8, Ttn, Tub, Tuba1a, Tubb2b, Tulp3, Twist1, Twist2, Twsg1, Tyk2, Tyr, Tyro3, Tyrp1, Ube2f, Ube3b, Ubn2, Ubr5,
Ubxn7, Uggt1, Uhrf1, Ulk4, Uqcc3, Urm1, Uros, Usb1, Usp1, Vangl2, Vax1, Vcan, Vcl, Vdr, Vegfa, Vezf1, Vhl, Vmn2r1, Vmn2r116, Vmn2r117, Vmn2r81, Vps25, Vps4a, Vps54, Vwde,
Wac, Wbp11, Wdfy3, Wdpcp, Wdr11, Wdr19, Wdr72, Wiz, Wnt1, Wnt10a, Wnt5a, Wnt9a, Wnt9b, Wrn, Wsb2, Wwp2, Wwtr1, Xpnpep1, Xpot, Xrcc2, Xrcc5, Xylt1, Ybx1, Ypel2, Zc2hc1b,
Zc3hc1, Zdhhc16, Zdhhc2, Zdhhc20, Zeb1, Zeb2, Zfand5, Zfat, Zfhx4, Zfp366, Zfp414, Zfp423, Zfp503, Zfp521, Zfp950, Zic2, Zic3, Zic5, Zmiz1, Zmpste24, Zmym2, Zmynd11, Zzef1
